Organism: Homo sapiens
Source: Harmonizome dataset HuBMAP ASCT+B Annotations
Set type: cell type
Association: gene-cell type associations from curated genetic association studies
Measurement: association by various assays and literature curation

Genes (9):
CCR3, CLC, CPA3, GATA2, HDC, HPGDS, IL3RA, IL5RA, MS4A3

Set: Bone marrow_CT2_eosinophil
Link: http://purl.obolibrary.org/obo/CL_0000771
